Structure: superior reticular formation tegmentum
Species: Danio rerio
Database: Alliance of Genome Resources curated wild-type expression
Identifier: ZFA:0000984
Parent terms: is a brain nucleus; part of tegmentum
Aspect: zebrafish anatomy

Genes expressed here (4):
- mir133b (microRNA 133b): (Adult, RNA in situ) PMID:21447094
- nes (nestin): (Larval:Days 21-29, RNA in situ) PMID:17651502
- kiss1ra (KISS1 receptor a): (Adult, immunohistochemistry) PMID:31471710
- csrp1a (cysteine and glycine rich protein 1a): (Adult, RNA in situ) PMID:22288476
